ventricular trabecula myocardium morphogenesis
Homo sapiens, Harmonizome dataset GO Biological Process Annotations 2025

The process in which the anatomical structures of the trabecular cardiac ventricle muscle are generated and organized. (Gene Ontology, GO_0003222)

Link: http://amigo.geneontology.org/amigo/term/GO:0003222
Set type: biological process
Association: gene-biological process associations from curated gene annotations
Measurement: association by literature curation

Genes (9):
- BMPR1A (bone morphogenetic protein receptor type 1A)
- DLL4 (delta like canonical Notch ligand 4)
- ENG (endoglin)
- FOXH1 (forkhead box H1)
- NOTCH1 (notch receptor 1)
- NRG1 (neuregulin 1)
- RBPJ (recombination signal binding protein for immunoglobulin kappa J region)
- TGFB2 (transforming growth factor beta 2)
- TGFBR1 (transforming growth factor beta receptor 1)
